craniosynostosis 4
Mus musculus, Alliance of Genome Resources disease annotations

A craniosynostosis that has material basis in heterozygous mutation in the ERF gene on chromosome 19q13.

Identifier: DOID:0061012
Synonyms: CRS4
Parent terms: is a autosomal dominant disease; is a craniosynostosis
Evidence codes: IEA electronic annotation

Associated genes (1):
- Erf (Ets2 repressor factor): implicated via orthology, IEA based on ERF (Hsa)
